spinocerebellar ataxia 6
Homo sapiens, Alliance of Genome Resources disease annotations

An autosomal dominant cerebellar ataxia that is characterized by progressive ataxia, has material basis in mutation in the CACNA1A gene.

Identifier: DOID:0050956
Synonyms: SCA6; spinocerebellar ataxia type 6
Parent terms: is a autosomal dominant cerebellar ataxia
Evidence codes: IAGP association of genotype and phenotype; IEA electronic annotation

Associated genes (1):
- CACNA1A (calcium voltage-gated channel subunit alpha1 A): implicated via orthology, IEA based on Cacna1a (Mmu) | implicated, IAGP
